Organism: Homo sapiens
Source: ChEA3 tissue library, muscle
Content: genes co-expressed with the factor in samples of this tissue

Co-expressed genes (300):
HSD17B6, ALKAL1, MAN2B1, PIANP, MDGA1, SGSH, NIPAL3, HOXB5, CYB5R3, RDH10, CEMIP, HPS1, RECK, AVPI1, PRSS12, EFEMP2, TFE3, JDP2, ARID3C, CAMK2N1, TMEM47, MAN2B2, CLIP3, PSG5, TP53I11,
NADK, HEBP1, AC234582.1, RP11-529A4.7, PALM, WIPI2, AK8, CDIPT, DAP, ARSA, MAPK3, MUC1, PLEKHO2, ETHE1, MGAT1, PTDSS1, GPR137B, NLGN2, SHISA5, TRBV5-8, TPP1, TIMP2, OTUD5, CACNB3, CERCAM,
SCAMP4, BASP1, TPGS2, SLC6A9, NAGLU, SLC1A5, SSH3, NKX6-1, PERP, ADGRD1, PLBD2, GPR137, CHST14, LAYN, EPHB6, GRK5, USP44, RAB5C, FKBP8, LARP6, C9orf50, TRAF7, GRN, ADM, ECM1,
ABC13-48559800H2.1, MTX1, CD81, ANKRD13A, VAT1, CCNP, TSSK6, RRAS, TRBV7-9, EHD2, LRP10, BAX, ZYX, PPM1M, PIP5K1C, RTN3, EVA1B, RNPEP, SHKBP1, LLNLR-271C9.1, SYDE1, MMP24OS, TRADD, NUMBL, PIGT,
TMEM115, IDUA, CD151, CORO1B, G6PD, SLC75A1, PGM5P4, GPR176, MTX1LP, MXRA8, CCDC80, SSTR1, PPP1R12C, CERS2, ATP6AP2, FGF17, MAPK7, IGFBP5, CALHM2, FBLN5, SNX33, PGRMC1, SLC45A1, TSEN34, PODN,
UNC119B, CITED2, GPR108, MRGPRF, COL6A2, CLSTN1, HCG4P3, C17orf100, AP3S1, SDC4, NR2F1, WDR45B, RBCK1, FNDC11, PRKCSH, CCDC74B, METRNL, TRAM1, MGAT4B, PTMS, TRIP6, AIDA, SLC25A1, SGPP1, DNASE2,
KCNB2, F2RL2, RASL11A, PCGF2, GNL1, RP11-163O19.8, TSPAN4, CPZ, SLC39A13, HMG20B, LL0XNC01-240C2.1, CNN2, FGFR1, STXBP1, FNDC8, MOSPD3, LAMP1, EPS8L2, POFUT2, ITIH5, FEZ1, CBLN3, KDELR1, RSPO1, SDF4,
KDSR, CD99, HHEX, ABHD4, THY1, MYO1D, MICB, FAM90A1, KIRREL3, PGLS, SNAPC2, VSIR, RP11-748H22.1, KCNK4, ITM2B, LOX, ARHGDIA, LDOC1, PIK3R2, GJD3, IRX2-DT, SMKR1, MARVELD1, ABHD12, PI4K2A,
KCND1, MTHFD1L, SELENOM, WFS1, RNF26, C17orf58, VMA22, TMED10P2, ADPGK, FOXF2, RAB34, RAB13, FAM107B, SLC35B2, PANX2, TMEM256-PLSCR3, RARG, ZSCAN12P1, GNA12, ZDHHC1, GNAI2, CRTAP, TWSG1, LY6E, NRSN2,
GBA1, SOD3, SERPING1, WASF1, HDAC7, NUDT18, ADGRA2, IKBKG, CCDC74A, KCNIP3, TWIST2, GAS6, CHIC2, SMPD1, LOXL1, CTSA, TM9SF1, MEIS3, FMOD, GRINA, UBE2CP2, NCSTN, NTN1, CHST7, ZDHHC9,
LATS2, TPD52L2, CYP2U1, CABLES1, NCAM2, KIAA1191, KMT5A, FSTL1, SLC9A1, DIPK1A, ATG13, MED15, LTBR, CPE, TBPL1, PXDC1, UNC93B3, FAM53A, RASSF2, ZBTB2, SPATA18, SLC10A3, TAGLN2, LMF2, LRRN4CL,
TBC1D9B, SLC2A10, PRAF2, CYTH3, FOXD4, RPS6KA2, GDI1, GJC2, YIPF3, COL6A1, APRT, ISL2, TRBV13, CHN1, VKORC1, C10orf105, PLXNB1, MEN1, FOXF1, APLP2, SCPEP1, TMEM240, GLMP, PSG4, TEX26

Transcription factor: GSX2 (GS homeobox 2)
